extracellular matrix
Homo sapiens, Harmonizome dataset COMPARTMENTS Curated Protein Localization Evidence Scores

A structure lying external to one or more cells, which provides structural support for cells or tissues; may be completely external to the cell (as in animals and bacteria) or be part of the cell (as in plants). (Gene Ontology, GO_0031012)

Set type: cellular component
Association: protein-cellular component associations by integrating evidence from manual literature curation
Measurement: association by literature curation

Genes (416):
COL4A6 MMP19 MMP11 MMP17 MMP16 COL12A1 LTBP4 COL5A3 COL5A2 PKM LTBP1 WNT9A WNT5B WNT5A DSPP RBP3 COL4A5 COL4A4 COL4A3 COL4A2 COL4A1 ADAMTS13 ADAMTS10 COL19A1 AMBN
WNT11 MMP2 COL11A1 ZP4 ZP2 ZP3 ZP1 LGALS3BP APOE ODAM KRT1 MATN2 COL11A2 ELN SNCA COL11A2P1 COL1A1 TIMP3 COL6A3 COL6A6 HAPLN1 ECM1 ECM2 AGRN WNT2B
PXDN AMELX CRISP3 FBLN2 LAMC1 COL26A1 ADAMTSL5 WNT3A SFTPD LEFTY2 PRELP EGFL7 LUM FBLN1 LAMC3 TGFBI LAMC2 CCBE1 COL8A1 COL8A2 TNC ASPN MFAP1 MFAP2 MFAP4
MFAP5 COL15A1 WNT8B WNT8A SPOCK1 COL2A1 VEGFA TECTB TECTA SPOCK2 SPOCK3 VCAN COL7A1 PODN ENAM FBN2 ADAMTS9 CLU FN1 MMP23B MMP26 MMP25 MMP28 HSP90B1 ADAMTS4
BMP4 ADAMTS3 AMELY MATN1 LAMA4 COL9A1 THBS4 THBS1 WNT16 VWF RPTN NID1 NID2 EMILIN2 COL27A1 SERPINA1 ANG MUC4 COMP LAMA5 COL17A1 EMILIN1 CCN1 COL6A2 COL6A1
COL1A2 FBN1 IMPG2 FLRT2 FLRT3 WNT4 WNT6 WNT1 WNT2 WNT3 BGN COL14A1 DAG1 SFTPA2 SFTPA1 MEPE WNT10A WNT10B FLRT1 DCN FMOD BCAN EMID1 ZG16 LAMB4
LAMB2 LAMB3 LAMB1 CHI3L1 SOD1 WNT7A LAMA2 HNRNPM TNR TNXB PRSS1 HSPG2 MYOC COL13A1 LAMA1 FGFBP3 HPSE2 TNN WNT7B WNT9B CNMD COL18A1 PLSCR1 TINAG CD248
LAMA3 KERA COL3A1 ADAMTS5 DGCR6 COLQ SMC3 SEBOX COL9A2 PI3 TFPI2 GPLD1 COL16A1 TGFB3 TGFB2 TGFB1 FBLN5 PCSK6 POSTN SERPINE1 SERPINE2 CILP MGP OPTC GPC1
CCN2 LTBP3 EFEMP2 APLP1 LTBP2 F3 LOXL2 DST P3H2 TGM4 EFEMP1 RARRES2 DMP1 USH2A COL10A1 ANOS1 COL5A1 MATN3 MMP10 SSC5D ADAMTS12 IMPG1 SFRP1 ERBIN COL9A3
ACHE NDNF NDP SPARCL1 NPNT SCARA3 MBL2 CHADL C1QTNF6 C1QC C1QTNF9 AMTN COL20A1 WDR33 C1QTNF7 HMCN1 C1QTNF1 C1QTNF5 OTOA C1QA HMCN2 C1QTNF3 C1QTNF2 C1QTNF8 CILP2
HAPLN3 C1QL3 EDA C1QL2 P3H1 COL23A1 C1QTNF9B COLEC12 COLEC10 COLEC11 C1QL1 TFF3 SMOC2 EGFL6 UCMA ADAMTS2 SMOC1 C1QL4 ADAMTS15 ADAMTS6 ADIPOQ CTHRC1 ADAMTS7 HAPLN2 COL24A1
MFRP GFOD2 ADAMTS18 ANXA2 ACAN RELN CHAD VWC2 COL22A1 MMP1 MMP3 ANGPTL4 MMP12 ADAMTS19 ADAMTS16 ADAMTS17 ADAMTS14 SPARC NTN3 NTN4 MMP13 MMP7 MMP9 SFRP2 LAD1
CPZ EPYC COL28A1 DPT CPA6 GRIN1 CRTAC1 OMD FCN3 COL6A5 COCH EMILIN3 ADAMTS8 VWA1 FBN3 FCN1 FCN2 COL21A1 FREM3 SBSPON MMP20 MMP8 MMP27 MMP24 BMP1
MARCO LGALS1 PRSS36 CHL1 FBLN7 OGN CRTAP ADAMTSL1 ADAMTSL3 HAPLN4 C1QB ADAMTS20 GLDN NYX OTOL1 CALR MSR1 SPON2 COL25A1 SPON1 SOST FREM1 PODNL1 NTN1 ALPL
GLG1 GPC2 ENTPD1 GPC6 IL33R KAZALD1 ALB SLC1A3 ENTPD2 CRISPLD2 TIMP1 TNFRSF11B ITGB4 ITGB1 SERAC1 GPC3 GPC4 C6orf15 SOD3 VWA2 OTOG GPC5 THBS2 CST3 FREM2
EGFLAM FGF9 RELL2 TGFBR3 CCDC80 MMRN2 PAPLN LOXL1 OLFML2B OLFML2A SPN ADAMTSL4 ADAMTSL2 SHH ABI3BP BMP7 ADAMTS1 LGALS3 THSD4 LOX LPL DMBT1 NAV2 RUNX1 PTPRZ1
RUNX1T1 ITGA6 CCN3 HSD17B12 IHH TFIP11 PRSS12 MMP15 MMP14 CASK DLG1 VIT MMP21 TIMP2 CDH8 MAMDC2
